# lactate catabolic process

Organism: Caenorhabditis elegans
Source: Gene Ontology annotations
Aspect: biological process
Evidence codes: IBA biological aspect of ancestor

The chemical reactions and pathways resulting in the breakdown of lactate.

Genes annotated directly (1):
- F32D8.12 (D-lactate dehydrogenase (cytochrome)): involved in, IBA

Identifier: GO:1903457
Synonyms: lactate breakdown; lactate catabolism; lactate degradation
Parent terms: is a lactate metabolic process; is a monocarboxylic acid catabolic process
